Organism: Caenorhabditis elegans
Source: WormBase phenotype annotations

Genes whose perturbation gives this phenotype (10):
- cyb-3 (G2/mitotic-specific cyclin-B3): (RNAi) WBPaper00005599
- cye-1 (G1/S-specific cyclin-E): (RNAi) WBPaper00005599
- gpr-1 (G-protein regulator 1): (RNAi) WBPaper00005599
- gpr-2 (G-protein regulator 2): (RNAi) WBPaper00005599
- let-99 (Protein let-99): (RNAi) WBPaper00005599
- lin-5 (Spindle apparatus protein lin-5): (RNAi) WBPaper00005599
- npp-1 (Nucleoporin Nup54 alpha-helical domain-containing protein): (RNAi) WBPaper00005599
- rsa-1 (Serine/threonine-protein phosphatase 2A regulatory subunit rsa-1): (RNAi) WBPaper00005599
- ruvb-2 (RuvB-like 2): (RNAi) WBPaper00005599
- zyg-11 (Early embryogenesis protein zyg-11): (RNAi) WBPaper00005599

Phenotype: P1 aster defective early emb
Early embryos exhibit defects in the array of microtubules emanating from a spindle pole that do not connect to kinetochores in the P1 cell.
Identifier: WBPhenotype:0001113
Parent terms: is a aster defective early emb
